# amyloid precursor protein metabolic process

Organism: Gallus gallus
Source: Gene Ontology annotations
Aspect: biological process
Evidence codes: IBA biological aspect of ancestor; IEA electronic annotation; ISS sequence or structural similarity

The chemical reactions and pathways involving amyloid precursor protein (APP), the precursor of amyloid-beta, a glycoprotein associated with Alzheimer's disease.

Genes annotated directly (2):
- PSEN1 (presenilin 1): involved in, IEA; ISS
- TMCC2 (transmembrane and coiled-coil domain family 2): involved in, IBA; IEA

Genes annotated directly: involved in, IEA (4):
LDLRAP1 PSENEN NCSTN NSG1

Further genes annotated to more specific terms (9):
ABCG1, ADAM10, ADAM17, ADAM19, APH1B, APOA1, BACE1, LOC121107589, PSEN2

Identifier: GO:0042982
Synonyms: amyloid precursor protein metabolism; APP metabolic process; APP metabolism
Parent terms: is a protein metabolic process
Child terms with annotated genes: amyloid precursor protein catabolic process (12)
